Organism: Mus musculus (genes given as human orthologs)
Source: Harmonizome dataset MPO Gene-Phenotype Associations
Set type: phenotype
Association: gene-phenotype associations from phenotyping studies of knockout mice
Measurement: association by various assays depending on phenotype

Genes (184):
ACAN, ACVR2A, ADAMTS6, ADGRA2, ANP32B, AP2B1, APAF1, ASPH, ASXL1, B9D1, BARX1, BMP7, BNC2, BPNT2, CACNA1S, CASK, CASP3, CC2D2A, CCN2, CDKN1C, CHD7, CHRD, CHUK, CKAP5, COL11A1,
COL2A1, CPLANE1, CRAMP1, CREBBP, CRK, CTNNBIP1, CYP51A1, DHCR7, DHRS3, DLG1, DLX1, DLX2, DLX5, DNM2, DPH1, EDN1, EDNRB, EFNA5, EFNB1, EFNB2, EGFR, EYA1, EYA4, FBXO11, FGF10,
FGF18, FGF9, FGFR1, FGFR2, FIGN, FLNA, FOXC2, FOXE1, FOXF2, FRAS1, FST, FUZ, FZD2, GAB1, GABRB3, GAD1, GBX2, GDF11, GLCE, GLG1, GLI2, GLI3, GRB2, GSK3B, HAND2,
HHAT, HOXA2, HS2ST1, HSPG2, IFT140, IFT172, IFT25, IFT88, INHBA, INPP5E, IRF6, ITGAV, ITGB8, JAG2, JMJD6, KAT6A, KCNJ2, KDF1, KIF7, LASP1, LHX8, LRP2, LRP6, LUZP1, MEGF8,
MEOX2, MIDN, MKS1, MN1, MNT, MSX1, NABP2, NCOA6, NPRL3, NSD2, OCA2, OSR2, PAK1IP1, PAPSS2, PAX9, PBX1, PC, PDGFC, PDGFRA, PDS5A, PDS5B, PHC1, PITX1, PITX2, PKDCC,
PLXND1, PNN, PRDM16, PRICKLE1, PRRX1, PTCH1, RAD23B, RAX, RECQL4, RFNG, ROBO1, ROR2, RPL38, RSPO2, RUNX2, RYK, RYR1, SATB2, SC5D, SCHIP1, SDCCAG8, SFN, SGPL1, SHOX2, SIM2,
SKOR2, SLC32A1, SLMAP, SMAD7, SMOC1, SNAI2, SOS1, SOX11, SOX5, SOX9, SUFU, SUMO1, TAPT1, TBC1D32, TBX1, TBX10, TBX2, TBX22, TBX3, TCOF1, TCTN2, TGFB2, TGFB3, TMEM107, TP63,
TSHZ1, TWIST1, VAX1, VEGFA, WDPCP, WDR19, WNT9B, ZEB1, ZIC3

Gene list: cleft palate
An orofacial cleft characterized by a fissure of the soft and/or hard palate, due to faulty fusion of the two plates of the skull that form the hard palate. (Human Disease Ontology, DOID_674)
Link: http://www.informatics.jax.org/searches/Phat.cgi?id=MP:0000111
